Disease: acatalasia
Species: Caenorhabditis elegans
Database: Alliance of Genome Resources disease annotations
Description: A peroxisomal disease characterized by loss of catalase activity in erythrocytes that has material basis in homozygous mutation in the CAT gene on chromosome 11p13.
Identifier: DOID:2582
Synonyms: acatalasemia; Acatalasemia Japanese Type; Acatalasemia Swiss Type; Catalase Deficiencies; Catalase Deficiency; CAT-RELATED CONDITION
Parent terms: is a peroxisomal disease
Evidence codes: IEA electronic annotation

Associated genes (3):
- ctl-1 (Catalase-2): implicated via orthology, IEA based on CAT (Hsa), Cat (Mmu)
- ctl-2 (Peroxisomal catalase 1): implicated via orthology, IEA based on CAT (Hsa), Cat (Mmu)
- ctl-3 (Catalase): implicated via orthology, IEA based on CAT (Hsa), Cat (Mmu)
